Organism: Homo sapiens
Source: Harmonizome dataset GO Biological Process Annotations 2015
Set type: biological process

Genes (39):
- ATP6V0B (ATPase H+ transporting V0 subunit b)
- SLC11A1 (solute carrier family 11 member 1)
- LTF (lactotransferrin)
- ATP6V0A2 (ATPase H+ transporting V0 subunit a2)
- RAB34 (RAB34, member RAS oncogene family)
- TCIRG1 (T cell immune regulator 1, ATPase H+ transporting V0 subunit a3)
- ATP6V1G3 (ATPase H+ transporting V1 subunit G3)
- NCF1 (neutrophil cytosolic factor 1)
- ATP6V0E2 (ATPase H+ transporting V0 subunit e2)
- NCF2 (neutrophil cytosolic factor 2)
- CYBA (cytochrome b-245 alpha chain)
- ATP6V0D2 (ATPase H+ transporting V0 subunit d2)
- ATP6V0A1 (ATPase H+ transporting V0 subunit a1)
- NOS2 (nitric oxide synthase 2)
- CAMP (cathelicidin antimicrobial peptide)
- ATP6V1C2 (ATPase H+ transporting V1 subunit C2)
- ATP6V1G1 (ATPase H+ transporting V1 subunit G1)
- ATP6V1D (ATPase H+ transporting V1 subunit D)
- ATP6V0D1 (ATPase H+ transporting V0 subunit d1)
- CYBB (cytochrome b-245 beta chain)
- RAB43 (RAB43, member RAS oncogene family)
- ATP6V0A4 (ATPase H+ transporting V0 subunit a4)
- ATP6V1E1 (ATPase H+ transporting V1 subunit E1)
- RAB32 (RAB32, member RAS oncogene family)
- ATP6V1B2 (ATPase H+ transporting V1 subunit B2)
- ATP6V1G2 (ATPase H+ transporting V1 subunit G2)
- NCF4 (neutrophil cytosolic factor 4)
- NOS3 (nitric oxide synthase 3)
- NOS1 (nitric oxide synthase 1)
- RAB31 (RAB31, member RAS oncogene family)
- ATP6V1A (ATPase H+ transporting V1 subunit A)
- ATP6V1C1 (ATPase H+ transporting V1 subunit C1)
- ATP6V1E2 (ATPase H+ transporting V1 subunit E2)
- ATP6V1H (ATPase H+ transporting V1 subunit H)
- ATP6V0C (ATPase H+ transporting V0 subunit c)
- ATP6V1B1 (ATPase H+ transporting V1 subunit B1)
- ATP6V0E1 (ATPase H+ transporting V0 subunit e1)
- ATP6V1F (ATPase H+ transporting V1 subunit F)
- RAB7A (RAB7A, member RAS oncogene family)

Set: phagosome maturation
A process that is carried out at the cellular level which results in the arrangement of constituent parts of a phagosome within a cell. Phagosome maturation begins with endocytosis and formation of the early phagosome and ends with the formation of the hybrid organelle, the phagolysosome. (Gene Ontology, GO_0090382)
Link: http://amigo.geneontology.org/amigo/term/GO:0090382
